Vascular Smooth Muscle Cells
Homo sapiens, Enrichr library PanglaoDB Augmented 2021

Set type: marker genes of a cell type
Resource: https://panglaodb.se/

Genes (103):
PODN, ADGRL4, VSTM4, MRGPRF, HAND2, COL4A2, PRKG1, ADAMTSL1, NID2, COL16A1, DLC1, CDH11, GJA1, COL14A1, DCN, ABCA8, ACTA2, ITGA8, KCNJ8, MEDAG, COL4A1, PRRX1, FIBIN, ADAMTS2, MYOCD,
COL5A1, MXRA5, IGFBP5, RBMS3, SLIT2, COL3A1, CACNA2D1, DAAM2, POSTN, WT1, BGN, THBS2, TBX18, MFAP4, PAMR1, FAT4, COL5A2, MYH11, ADGRA2, DDR2, C1S, ASPN, ITGA11, PCDH18, ECM2,
CNN1, ISLR, SEMA3D, ANGPTL2, SGCD, TEK, LAMA4, COL12A1, MSRB3, FMOD, THY1, MMP2, PDGFRB, DPT, RUNX1T1, MYLK, SPARC, CRYAB, AQP1, RHOJ, EDNRA, C1R, LMOD1, ELN, C1QTNF5,
FSTL1, CXCL12, FBN1, FLNC, ADAMTS1, FNDC1, SVEP1, OLFML3, CALD1, HSPB6, COL6A3, COL1A1, ABI3BP, SLIT3, COL15A1, LUM, ADAMTS5, SULF1, ADAM33, SSC5D, CCDC80, SFRP4, HMCN1, LAMA2, SYNPO2,
PDGFRA, FAP, COL1A2
